Organism: Homo sapiens
Source: ChEA3 tissue library, pancreas
Content: genes co-expressed with the factor in samples of this tissue

Co-expressed genes (300):
SEC22C, KCTD18, HLF, SAMD8, HAPSTR1, NR1D2, DCAF16, BLTP3B, PRXL2C, PP2D1, RAB21, PTBP2, BAG5, ARPP19, SAR1B, TMEM106B, CIPC, CEBPG, ZNF570, ZNF483, SIAH1, PALS2, KLHL11, TBK1, PDZD8,
CLGN, ZNF555, RASGEF1B, FAM204A, RP1-131F15.2, PITHD1, MOAP1, ZRANB1, FAM135B, CRY1, EAF1, CIART, DGKE, DNAL1, FAM171B, COQ10B, BPNT2, LZTFL1, THUMPD3, CPEB4, SDE2, UBE3A, UBE2D3, SLC71A1, C2orf69,
HSPA13, SMU1, USP16, MAP3K2, FYTTD1, USP38, KLHL15, RRAGD, CAPN7, THAP5, TMEM132D, CFAP97, ZYG11B, ATMIN, LHFPL4, ZNF365, FBXO33, ZNF776, IFT57, RMP64, MCPH1, NXPE3, FBXO36, GNPDA2, LARP1B,
TSNAX, RGS22, EPC2, ZC3H12C, CYLD, ZNF329, BCLAF1, PSMD6, NAA30, VMA21, ZNF451, RPP14, HSF2, ZNF433, ARMCX5, IL13, TGFBRAP1, MID2, PPP1R2, LRRC37B, RP3-403A15.5, ZNF800, CTD-2554C21.2, PHLPP2, ATAD1,
MAPK6, SULT4A1, CTDSPL2, DNAJB14, TMEM167B, ECPAS, RAB22A, SNIP1, PDE12, WDR37, FAM169A, EOGT, RAB39B, CCT6B, EXOC8, CRY2, FRS2, GPRASP2, DYRK1A, TIGD6, PTGR3, FAM199X, UFM1, E2F6, NIM1K,
MCM9, CDS2, DCAF4L1, KLF11, RBM27, ZNF24, SLC25A32, NDUFS1, SLC25A46, BRAF, SELENOI, TULP4, USP2, RBM3, UGGT2, ZBTB24, SERINC1, ASNSD1, RGPD8, TBC1D15, SBDS, FEM1B, ATF6, LIN7C, SLC30A9,
SLC35B1, XPO4, ZNF778, C9orf72, RNMT, FBXW11, ZNF229, WDR20, LANCL2, MYNN, KIAA1143, ZNF543, DENND6A, MATR3, KBTBD4, PLEKHF2, ZNF263, DDX24, FUT5, FBXO30, NANP, WDR33, NEK10, ALG10B, PER2,
ULK4, AKAP6, GOLGA5, DNAJC3, RAB33B, RP11-382A20.3, ZNF134, ZC3H14, RAB39A, MSANTD4, IPPK, STXBP5L, RRAGC, DYNLT3, TSPYL2, SEC24D, RIMS2, MEGF11, ZNF398, ZBTB10, AFTPH, IBTK, DYNC1I1, MACO1, ARHGAP5,
CDC27, PNPLA8, PLEKHA1, STX12, CEP97, UFD1, RAB11FIP2, RNF6, ABCG1, RNF180, ZNF844, ZDBF2, HIPK3, AVL9, ICA1L, UBL3, FHIP2A, AMER3, FBXL5, VAPA, MAP4K3, IMPA1, PIGA, DNTTIP2, GPRASP1,
PRDM4, KLF9, GPRIN1, ZNF773, ZFAND4, CCDC149, ARMC2, CAND2, CA10, LONRF2, LRP2BP, TLK2, PEG3, TMED7, CSRNP1, ATP6V0A2, USP30, AP1AR, ZNF507, TIPARP, FNIP1, MRPL42, ZNF304, ZSCAN25, TEF,
GOLM2, TMEM38B, MAGI2, TTC19, BRAP, SLC25A12, CEBPZ, RFK, SHLD3, ENSA, SLC7A14, SPATA7, SPIRE1, DRC5, KCMF1, FBXO25, MIGA1, CIRBP, TBC1D12, LINGO4, STEEP1, PPP4R2, UTP23, LPGAT1, ZNF510,
ABHD13, ACP3, BTBD3, TOMM70, TYW2, SSX2IP, PCM1, SNX13, RORA, FAM167A, UNC80, RGPD6, RLIM, TOGARAM1, KAT7, ZNF460, COG3, RNF150, AMFR, CPEB3, ZIK1, SUCO, TMOD1, GPRASP3, RORC

Transcription factor: ZNF639 (zinc finger protein 639)
